Disease: Lipoblastoma
Species: Homo sapiens
Database: Rat Genome Database disease ontology annotations
Description: Benign tumors of fatty tissues found in infancy and childhood. It is associated chromosomal aberrations that result in activation of an oncogene on chromosome band 8q12.
Identifier: DOID:9006311
Synonyms: Lipoblastomas; Lipoblastomatoses; Lipoblastomatosis
Parent terms: is a lipoma
Evidence codes: EXP inferred from experiment

Genes annotated directly (1):
- PLAG1 (PLAG1 zinc finger): EXP from CTD PMID:16308870
